GO term: cyclic nucleotide biosynthetic process
Species: Candida dubliniensis CD36
Database: Gene Ontology annotations
Description: The chemical reactions and pathways resulting in the formation of a cyclic nucleotide, a nucleotide in which the phosphate group is in diester linkage to two positions on the sugar residue.
Identifier: GO:0009190
Synonyms: cyclic nucleotide anabolism; cyclic nucleotide biosynthesis; cyclic nucleotide formation; cyclic nucleotide synthesis
Parent terms: is a nucleotide biosynthetic process; is a cyclic nucleotide metabolic process
Child terms with annotated genes: cAMP biosynthetic process (1)
Aspect: biological process
Evidence codes: IEA electronic annotation

Genes annotated directly (1):
- CYR1 (adenylate cyclase): acts upstream of or within, IEA
